Organism: Homo sapiens
Source: CellMarker 2.0
Tissue: Endometrium
Condition: Endometrial Cancer

Marker genes (2):
- CXCR4 (C-X-C motif chemokine receptor 4): experiment (PMID 29096246)
- PROM1 (prominin 1): reported as CD133; experiment (PMID 29096246)

Cell type: Cancer stem-like cell, Endometrium, Endometrial Cancer
Papers: Isolation of Stem-Like Cancer Cells in Primary Endometrial Cancer Using Cell Surface Markers CD133 and CXCR4. Translational oncology 2017 (PMID 29096246)
